# ZSCAN10 (zinc finger and SCAN domain containing 10)

Organism: Homo sapiens
Source: ChEA3, GTEx co-expression library
Content: the 300 genes whose expression follows the factor's most closely across GTEx samples

Co-expressed genes (300):
TMEM70, LINC00311, SLC8A3, ATXN7L2, SLC43A2, GPAT4, CDH15, PITX3, MRPL23-AS1, MYOD1, KCNJ12, TRIM72, ASH1L-AS1, SPTB, PCNT, CECR2, CHD7, SMTNL2, LINGO4, POLB, H4C8, TUBA8, ARMC8, PTH2, IP6K3,
GUCA1B, LINC01219, JPH1, LIX1L-AS1, DDIT4L, ANK1, TMEM81, VN1R1, PPP1R2, KCNJ11, SUPV3L1, NODAL, NRF1, RAPSN, YTHDF1, ABLIM2, PPP1R27, ANKRD2, DUSP28, TERF2, LINC01996, EYA4, LINC00304, KCTD2, OGFOD1,
DPF3, KLHL40, EXOC8, P2RY2, LINC02060, MYL11, SCN1B, UNCX, TRMT6, TMEM266, WFIKKN1, CRTAM, MYLK2, ZNF579, TFAP2E, OSBPL11, TNNI2, MYL1, MIR1-1HG, ZNF865, PLA2G15, MCU, SNHG21, MYBPC2, ZIC2,
ANKRD39, KAT8, MAFA, TBX15, TADA2B, PRCC, FASTKD5, TDRKH-AS1, ACTA1, EN2, PPFIA4, CHAF1B, TNNT3, LINC01003, MTG2, LINC00562, ALS2, LRRC38, RPAP2, KLHL30, ASB12, CCNP, PYGM, BIN1, SBK1,
TLX3, MYOZ1, RNPS1, TNNT1, ZNF774, SLC22A5, ATP2A1, ZIC3, METTL21EP, SRRD, CASQ1, UBAP1L, IBA57, MAP1LC3B, MKNK2, PRDM10, MAPK12, ZNF593, STRC, BRICD5, TNNI1, BARHL1, BEST3, PLCL2, LINC02054,
ZNF7, MICU1, GNRHR2, SEMA6C, CA3, RC3H1, POLR3F, TMEM178A, PLK5, PDE4D, ASB5, NKAIN1, CACNA1A, ENO3, TMEM145, KCNA7, PISD, UCN, OBSCN, GPATCH8, RRAGD, RPP14, PDCD2L, SMG1, SNORD3G,
LINC01563, YY1AP1, TRIM52-AS1, PRSS56, SHISA8, PRKCZ-AS1, PHKG1, ZNF671, SLC35F4, SH2B2, CARM1, POLR3A, XKR7, RMND5A, TPM3, UBASH3B, METTL22, ELOC, KHDC3L, PRANCR, DPH2, ZC3H8, UTP11, SYPL2, BARHL2,
PCBP4, EPS15L1, SPRY3, USP24, RRP12, CNPY1, LINC02110, CACNG1, RAB37, CDK5RAP1, ANKRD23, KCNT1, CKM, SKOR1, ZIC5, NRG2, SRRM3, KBTBD4, KCNK9, TMEM11, ZNF530, KPNA1, EEF1A2, SRRM4, C20orf204,
JSRP1, NOL9, ZBTB43, MYOM3, UBOX5, ZBTB18, TIMM29, STAC3, MAP2K7, TOLLIP-DT, CCDC28B, PKD1, FGF17, NYAP2, MEMO1, ADSS1, LCN15, ASB16, LINC00515, GPATCH3, PAXIP1, PAX6, TNFRSF25, WDR37, RNF123,
USP38, UBAC1, TMEM201, SCN4A, FEM1A, TENM1, ADAM20P1, HSF2, TNNC2, MYO18B, ZFYVE28, ZNF143, EMC9, GLRX, AMER1, MRPS18A, RYR1, CNOT4, PPEF2, ZNF776, SLC29A2, PTPN4, RAB26, KLHL41, FNDC5,
GACAT2, VSX1, DUSP29, PPP3CC, UBE2QL1, GGT7, SMG1P7, MAB21L1, URB2, RAPGEF1, GABRD, HES7, CAMSAP1, CLDN9, FBXO10, PRKAG3, ZIC4, USP45, ZNF772, CDK16, RTN2, GFY, NUDT17, CAV3, NRIP1,
MDGA1, LY6G5C, LCN8, CHN2, CHAC1, EPB41, ATP2A1-AS1, TRDN, PRR35, MYT1, TRIM7, VPS37A, OR5B12, RRN3, TMEM233, KCNC1, ZRANB1, SS18L1, SSH2, KANSL2, ZNF614, CAPN3, NPIPA2, CHRND, NEU3
